Organism: Xenopus laevis
Source: Alliance of Genome Resources disease annotations
Evidence codes: IEA electronic annotation

Associated genes (2):
- mat1a.L (methionine adenosyltransferase I, alpha L homeolog): implicated via orthology, IEA based on MAT1A (Hsa)
- mat1a.S (methionine adenosyltransferase I, alpha S homeolog): implicated via orthology, IEA based on MAT1A (Hsa)

Further genes annotated to more specific terms (3):
adk.S ahcy.L ahcy.S

Disease: hypermethioninemia
An amino acid metabolic disorder that involves an excess of the amino acid methionine, in the blood. This condition can occur when methionine is not broken down properly in the body.
Identifier: DOID:0050544
Synonyms: deficiency of methionine adenosyltransferase; Hepatic Methionine Adenosyltransferase Deficiency; Hypermethioninemia, Isolated Persistent; MAT1A-RELATED CONDITION; MAT DEFICIENCY; MAT I/III DEFICIENCY
Parent terms: is a amino acid metabolic disorder
Child terms with annotated genes: hypermethioninemia due to adenosine kinase deficiency (1); hypermethioninemia with deficiency of S-adenosylhomocysteine hydrolase (2)
